# UDP phosphatase activity

Organism: Rattus norvegicus
Source: Gene Ontology annotations
Aspect: molecular function
Evidence codes: EXP inferred from experiment; IBA biological aspect of ancestor; IDA direct assay; IEA electronic annotation; ISO sequence orthology; ISS sequence or structural similarity

Catalysis of the reaction: UDP + H2O = UMP + phosphate.

Genes annotated directly (8):
- Entpd1 (ectonucleoside triphosphate diphosphohydrolase 1): enables, EXP PMID:22100451; IBA; IEA
- Entpd6 (ectonucleoside triphosphate diphosphohydrolase 6): enables, IDA PMID:11042118; IBA; IEA; ISO
- Entpd3 (ectonucleoside triphosphate diphosphohydrolase 3): enables, ISO
- Entpd8 (ectonucleoside triphosphate diphosphohydrolase 8): enables, ISS; IBA; IEA; ISO
- Entpd2 (ectonucleoside triphosphate diphosphohydrolase 2): enables, EXP PMID:10231370; EXP PMID:15362980; EXP PMID:23830739; IBA; 2 more
- Cant1 (calcium activated nucleotidase 1): enables, IBA; IEA; ISO
- Entpd5 (ectonucleoside triphosphate diphosphohydrolase 5): enables, ISS; IBA; IEA; ISO
- Entpd4 (ectonucleoside triphosphate diphosphohydrolase 4): enables, ISO

Identifier: GO:0045134
Synonyms: UDP phosphohydrolase activity; uridine-diphosphatase activity
Parent terms: is a nucleoside diphosphate phosphatase activity
